Disease: cleft lip-palate-ectodermal dysplasia syndrome
Species: Mus musculus
Database: Alliance of Genome Resources disease annotations
Description: A syndrome characterized by cleft lip, cleft palate, hypodontia, anodontia, microdontia, syndactyly, palmoplantar hyperkeratosis, onychodysplasia, and sparse hair that has material basis in homozygous mutation in the NECTIN1 gene on chromosome 11q23.
Identifier: DOID:0060773
Synonyms: autosomal recessive ectodermal dysplasia; Bustos Simosa Pinto Cisternas syndrome; cleft lip/palate-syndactyly-pili torti syndrome; CLPED1; Ectodermal dysplasia, cleft lip and palate, mental retardation, and syndactyly; Ectodermal dysplasia Margarita island type
Parent terms: is a autosomal recessive disease; is a orofacial cleft 7; is a intellectual disability; is a syndactyly; is a ectodermal dysplasia; is a syndrome
Evidence codes: IEA electronic annotation; TAS traceable author statement

Associated genes (1):
- Nectin1 (nectin cell adhesion molecule 1): implicated via orthology, IEA based on NECTIN1 (Hsa)

Shown not to apply (1):
- Nectin1 : not implicated, TAS (Nectin1<tm1Ytk>) PMID:21038445
